# protein linear polyubiquitination

Organism: Homo sapiens
Source: miEAA, miRPathDB GO Biological process mature

microRNAs (3):
- hsa-miR-181a-5p
- hsa-miR-19a-3p
- hsa-miR-34a-5p
